Gene set: WIL2-NS
Species: Homo sapiens
Database: Harmonizome dataset Sanger Dependency Map Cancer Cell Line Proteomics
Description: cell line derived from Non-Cancerous Tumour (Cell Model Passports, SIDM01102)
Link: https://cellmodelpassports.sanger.ac.uk/passports/SIDM01102
Set type: cell line
Association: gene-cell line associations by differential expression of genes across cell lines
Measurement: protein expression by mass spectrometry

Higher abundance (99):
ACTA2, ADSL, AHSA1, AK6, ALOX5AP, ASMTL, ATIC, ATXN10, BMP2K, C1orf174, CAB39, CASP7, CCDC50, CCT6B, CD40, CLUH, COMMD2, COMMD8, CSK, CYP24A1, DESI1, DFFA, DIS3, EDRF1, EFHD2,
EIF2A, EIF2D, EIF3K, EIF3M, EIF4G1, EVL, FNBP1, GBE1, GEMIN8, GMPS, GPR45, GRHPR, HDAC7, HSPA4L, HSPA8, HSPH1, IFIT3, INPP5F, IPO5, KPNA3, LAMB1, LCP1, LSM6, LYSMD2, METTL14,
MOB3A, NFKB1, NUDC, OVCA2, PARK7, PCBP3, PDCD10, PGP, PIP4K2A, PITHD1, PKN2, PNISR, POLE4, POLR2H, PPP2R5C, PSMB10, PSME2, RB1, RFC3, RFC4, RIOK1, RPL10, RPL29, RPS12, RPS14,
RUVBL1, RWDD3, SEC24B, SLX9, SRRM1, SSU72, STK26, SUGT1, SZRD1, TMSB4X, TNFAIP2, TNFAIP8, TRAPPC3, TRC-GCA13-1, TSLIG3A, UBE2L6, UCHL3, UCHL5, UCK2, USP28, VASP, VPS13A, VWA5A, ZNF318

Lower abundance (98):
ABHD12, ABI2, ACOT8, ACSS3, ADD2, AHNAK, AK4, ALDH5A1, ALG2, ASAH1, BLTP3A, CCDC171, CDKL5, CHCHD6, CHD2, CNOT7, COA3, COL1A1, COQ5, CPD, CRNKL1, CTNNA1, CTTN, CYFIP1, DERL1,
DUSP23, DYNLL1, DYNLL2, EGLN1, ELOVL1, FABP5P11, FAM177A1, FASTKD4, FMN1, GOLGA4, GOSR1, HIBCH, HRAS, HSD17B12, HSPB1, INTS5, LDLR, LIN7C, LMAN2L, LOC105369341, LOC105371061, LRRC7, LVRN, LYRM4, MAGT1,
MBTD1, MED21, MESTP4, MFN2, MYEF2, NCKAP1L, NDUFB5, NECAP1, NEU1, NSUN4, NXF1, PHKA2, PHYKPL, PKP4, QSOX2, RAB29, RALB, RALGAPB, RNPC3, RPL37, RPUSD3, SCAMP1, SIRT5, SIX1, SKA2,
SLC12A7, SLC25A4, SLC34A2, SLC35B2, SLC35F6, SLC38A2, SLC6A16, SMIM20, SNAP25, SPATS2, SRSF2, SSR3, SUGP2, SURF1, SYNE2, TOR1A, TPPP, TRUB2, UFSP2, USF2, VPS45, WIPI2, ZNF106
